mcm core complex
Homo sapiens, Harmonizome dataset COMPARTMENTS Text-mining Protein Localization Evidence Scores

A protein complex that contains Mcm4, Mcm6, and Mcm7 proteins, and possesses DNA helicase activity. In the heterohexameric MCM complex, the Mcm4/6/7 proteins form a stable core, and Mcm2, Mcm3, and Mcm5 are more peripherally associated. (Gene Ontology, GO_0097373)

Set type: cellular component
Association: protein-cellular component associations from automated text-mining of biomedical literature
Measurement: association by text-mining

Genes (17):
- MCM4 (minichromosome maintenance complex component 4)
- MMUT (methylmalonyl-CoA mutase)
- MCM6 (minichromosome maintenance complex component 6)
- MCM7 (minichromosome maintenance complex component 7)
- MCM2 (minichromosome maintenance complex component 2)
- MCMBP (minichromosome maintenance complex binding protein)
- HELB (DNA helicase B)
- MCM3 (minichromosome maintenance complex component 3)
- CDC45 (cell division cycle 45)
- TIPIN (TIMELESS interacting protein)
- RECQL4 (RecQ like helicase 4)
- TENT4A (terminal nucleotidyltransferase 4A)
- TIMELESS (timeless circadian regulator)
- PRIM1 (DNA primase subunit 1)
- LMNB2 (lamin B2)
- CDT1 (chromatin licensing and DNA replication factor 1)
- CDC6 (cell division cycle 6)
